TG(22:1(13Z)/20:3(5Z,8Z,11Z)/20:2n6)
Homo sapiens, Harmonizome dataset HMDB Metabolites of Enzymes

Link: http://www.hmdb.ca/metabolites/HMDB51616
Set type: metabolite
Association: protein-metabolite associations by manual literature curation
Measurement: association by literature curation

Genes (34):
APOA1, APOA4, APOA5, APOB, APOC3, APOE, CD36, CEL, CES1, CETP, CPT1A, CPT1B, CPT2, DGAT1, DGAT2, LIPA, LIPC, LIPE, LIPF, LIPG, LPL, MGLL, MOGAT1, MOGAT2, MOGAT3,
MTTP, P4HB, PLB1, PNLIP, PNLIPRP1, PNLIPRP2, PNPLA3, PNPLA4, SLC27A1
